Organism: Homo sapiens
Source: DisGeNET, all sources
Class: Neoplastic Process

Score 0.3 or more (1):
- PDGFB (platelet derived growth factor subunit B)

Score 0.1 to 0.3 (2):
- CD34 (CD34 molecule)
- COL1A1 (collagen type I alpha 1 chain)

Score below 0.1, mostly text-mined (30):
- TP53 (tumor protein p53)
- PDGFRB (platelet derived growth factor receptor beta)
- PDGFD (platelet derived growth factor D)
- ACTB (actin beta)
- ADA (adenosine deaminase)
- APOD (apolipoprotein D)
- CDK4 (cyclin dependent kinase 4)
- COL6A3 (collagen type VI alpha 3 chain)
- VCAN (versican)
- CTAG1B (cancer/testis antigen 1B)
- CTNNB1 (catenin beta 1)
- EGFR (epidermal growth factor receptor)
- ERG (ETS transcription factor ERG)
- ESR1 (estrogen receptor 1)
- ETV6 (ETS variant transcription factor 6)
- PTK2B (protein tyrosine kinase 2 beta)
- KIT (KIT proto-oncogene, receptor tyrosine kinase)
- MMP11 (matrix metallopeptidase 11)
- NTRK3 (neurotrophic receptor tyrosine kinase 3)
- OMD (osteomodulin)
- PTEN (phosphatase and tensin homolog)
- TFE3 (transcription factor binding to IGHM enhancer 3)
- TLE1 (TLE family member 1, transcriptional corepressor)
- USP6 (ubiquitin specific peptidase 6)
- ABCG2 (ATP binding cassette subfamily G member 2 (JR blood group))
- POSTN (periostin)
- NES (nestin)
- MAP3K7CL (MAP3K7 C-terminal like)
- CTAG1A (cancer/testis antigen 1A)
- MIR205 (microRNA 205)

Disease: Dermatofibrosarcoma
UMLS: C0206647
